Factor: EMSY (EMSY transcriptional repressor, BRCA2 interacting) (part 3 of 3)
Species: Homo sapiens
Database: GTRD 20.06
Method: at least one ChIP-seq meta-cluster of the factor in the promoter, -1000 to +100 bp from the transcription start site

Bound genes, continued:
PARD3, PARD3B, PARG, PARGP1, PARK7, PARL, PARN, PARP14, PARP2, PARP6, PARPBP, PARS2, PART1, PASK, PATJ, PATL1, PAWRP1, PAX6, PAX8, PAX9, PAXBP1, PBK, PBLD, PBRM1, PBX1,
PBXIP1, PCAT19, PCAT7, PCBD2, PCBP1, PCBP1-AS1, PCBP2, PCBP3, PCBP4, PCCB, PCDH12, PCDH9, PCDHB16, PCED1A, PCGF1, PCGF5, PCID2, PCIF1, PCLAF, PCLO, PCM1, PCNA, PCNP, PCNT, PCNX2,
PCNX3, PCNX4, PCOLCE2, PCSK6, PCSK6-AS1, PCSK7, PCYOX1L, PCYT1A, PCYT1B, PDAP1, PDCD10, PDCD11, PDCD2, PDCD6, PDCD6IP, PDCD7, PDCL, PDE11A, PDE1C, PDE2A, PDE3B, PDE4D, PDE6D, PDE7A, PDE7B-AS1,
PDGFA, PDHA1, PDHB, PDHX, PDIA4, PDIA5, PDIA6, PDIK1L, PDK2, PDRG1, PDS5A, PDSS2, PDXK, PDZD11, PEAK1, PEF1, PELP1, PELP1-DT, PEMT, PEPD, PER1, PES1, PET100, PET117, PEX1,
PEX10, PEX11B, PEX11G, PEX12, PEX13, PEX14, PEX16, PEX19, PEX26, PEX3, PEX6, PFAS, PFDN1, PFDN2, PFDN4, PFDN5, PFDN6, PFKFB2, PFKM, PFN2, PGAM5, PGAP1, PGAP3, PGBD1, PGBD2,
PGBD4, PGCKA1, PGGT1B, PGK1, PGLS-DT, PGP, PGPEP1L, PGRMC2, PGS1, PHAX, PHB1, PHB2, PHC3, PHF1, PHF20, PHF20L1, PHF21A, PHF23, PHF5A, PHF7, PHKA2, PHKB, PHKG2, PHLDA2, PHLPP1,
PHPT1, PHRF1, PHTF1, PHTF2, PI4K2A, PI4KA, PI4KB, PIAS2, PIBF1, PICK1, PIDD1, PIERCE1, PIEZO1, PIEZO2, PIGB, PIGBOS1, PIGC, PIGF, PIGG, PIGK, PIGL, PIGM, PIGN, PIGO, PIGO-AS1,
PIGT, PIGU, PIGW, PIH1D1, PIH1D2, PIK3C3, PIK3CA, PIK3R1, PIK3R3, PIK3R4, PILRB, PIN4, PINX1, PIP4P1, PIP5K1A, PIR, PISD, PITHD1, PITPNA-AS1, PJVK, PKD1L2, PKD2L2, PKIA-AS1, PKIB, PKIG,
PKM, PKN2, PLA2G12A, PLA2G4E-AS1, PLA2G6, PLA2R1, PLAA, PLAAT3, PLAG1P1, PLAGL2, PLD2, PLD3, PLEC, PLEKHA2, PLEKHA4, PLEKHA8, PLEKHB2, PLEKHG1, PLEKHG4, PLEKHG6, PLEKHH3, PLEKHM1, PLEKHM3, PLIN1, PLK1,
PLK3, PLK4, PLN, PLOD2, PLOD3, PLPP3, PLRG1, PLS3-AS1, PLSCR1, PLSCR3, PLTP, PLXDC1, PLXNA1, PLXNA2, PMEL, PMFBP1, PMM1, PMPCA, PMPCB, PMS2, PMS2CL, PMS2P4, PMVK, PNISR, PNKD,
PNKP, PNLIP, PNMA8A, PNN, PNO1, PNPLA1, PNPLA4, PNPLA8, PNPO, PNPT1, PNRC2, POC1B-GALNT4, POC5, POFUT1, POFUT2, POFUT4, POGZ, POLA1, POLB, POLD2, POLD3, POLDIP2, POLDIP3, POLE, POLE2,
POLE3, POLG, POLG-DT, POLH, POLI, POLK, POLL, POLQ, POLR1A, POLR1B, POLR1F, POLR1G, POLR1H, POLR1HASP, POLR2C, POLR2D, POLR2E, POLR2G, POLR2I, POLR2J, POLR2J2, POLR2J2-UPK3BL1, POLR2J3-UPK3BL2, POLR2J4, POLR2K,
POLR2L, POLR2M, POLR3A, POLR3B, POLR3C, POLR3D, POLR3F, POLR3G, POLRMT, POM121, POM121C, POMP, POMT1, POP4, POP5, POPDC3, POR, POSTN, POT1, POU6F1, POU6F2, PPAN, PPAN-P2RY11, PPARA, PPARGC1A,
PPFIA3, PPHLN1, PPIAP46, PPIB, PPID, PPIE, PPIG, PPIH, PPIL2, PPIL3, PPIL4, PPIP5K2, PPM1B, PPM1G, PPM1J, PPP1R10, PPP1R11, PPP1R12A, PPP1R12B, PPP1R12C, PPP1R13L, PPP1R14D, PPP1R15A, PPP1R18, PPP1R2,
PPP1R37, PPP1R3E, PPP1R7, PPP1R8, PPP2CB, PPP2R1A, PPP2R2A, PPP2R2D, PPP2R3B, PPP2R3C, PPP2R5B, PPP2R5C, PPP2R5E, PPP3CB, PPP3CB-AS1, PPP4C, PPP4R1, PPP4R3A, PPP4R3B, PPP4R3B-DT, PPP5D1P, PPP6C, PPP6R1, PPP6R3, PPRC1,
PPT1, PPT2, PPT2-EGFL8, PPWD1, PRADC1, PRANCR, PRC1, PRCC, PRDM1, PRDM10, PRDM10-DT, PRDM4, PRDX1, PRDX4, PRDX5, PRDX6, PRECSIT, PRELID1, PREPL, PRG3, PRH1, PRH1-PRR4, PRIM2, PRIMPOL, PRKAA1,
PRKAB1, PRKAB1-AS1, PRKAB2, PRKACA, PRKACB, PRKAG1, PRKAG2, PRKCH, PRKCI, PRKD1, PRKDC, PRKRA, PRKRIP1, PRMT1, PRMT2, PRMT3, PRMT5, PRMT5-DT, PRMT7, PRMT9, PRNP, PRORP, PROSER1, PROSER3, PROX1-AS1,
PRPF18, PRPF19, PRPF3, PRPF31, PRPF38A, PRPF38B, PRPF4, PRPF40A, PRPF40B, PRPF6, PRPF8, PRPSAP1, PRPSAP2, PRR14, PRR14L, PRR3, PRR4, PRR5, PRR5L, PRRC2A, PRRC2C, PRRG2, PRRT1, PRSS23, PRSS27,
PRSS3, PRSS55, PSAP, PSCA, PSD, PSD4, PSIP1, PSKH1, PSKH2, PSMA1, PSMA2, PSMA3, PSMA3-AS1, PSMA4, PSMA6, PSMA7, PSMB1, PSMB3, PSMB4, PSMB6, PSMB7, PSMC1, PSMC1P6, PSMC2, PSMC3,
PSMC3IP, PSMC4, PSMC5, PSMD1, PSMD10, PSMD11, PSMD12, PSMD13, PSMD14, PSMD14-DT, PSMD3, PSMD4, PSMD5, PSMD6, PSMD7, PSMD7-DT, PSMD8, PSMD9, PSME3, PSME3IP1, PSMF1, PSMG2, PSMG3, PSMG3-AS1, PSPH,
PSTK, PSTPIP2, PTBP1, PTCD1, PTCD2, PTCD3, PTCH1, PTDSS1, PTEN, PTGES3, PTGR2, PTGR3, PTH, PTK2, PTK2B, PTK6, PTN, PTOV1, PTOV1-AS1, PTP4A2, PTPMT1, PTPN11, PTPN12, PTPN21, PTPN22,
PTPN23, PTPN23-DT, PTPN4, PTPN9, PTPRB, PTPRC, PTPRM, PTPRN, PTPRQ, PTPRS, PTRH2, PTTG1IP, PUF60, PUM1, PUM3, PURA, PURB, PURG, PUS1, PUS10, PUS3, PUS7L, PUSL1, PVT1, PWP1,
PXMP2, PXMP4, PXN-AS1, PYCARD-AS1, PYCR2, PYGL, PYGO2, PYM1, PYY2, QARS1, QKI, QNG1, QPCTL, QRICH1, QRSL1, QSER1, QSOX1, QTGAL, QTMAN, QTRT1, QTRT2, R3HDM2, RAB11A, RAB11B, RAB11B-AS1,
RAB11FIP2, RAB18, RAB1A, RAB1B, RAB21, RAB24, RAB27A, RAB2B, RAB30, RAB30-DT, RAB31, RAB33B, RAB33B-AS1, RAB35, RAB3D, RAB3GAP1, RAB3GAP2, RAB40C, RAB4A, RAB5A, RAB5B, RAB5C, RAB5IF, RAB6A, RABEPK,
RABGAP1L-AS1, RABGEF1, RABGGTA, RABGGTB, RABL2B, RABL3, RAC1, RAC3, RACK1, RAD1, RAD17, RAD18, RAD21L1, RAD23A, RAD50, RAD51AP1, RAD51B, RAD52, RAD54L, RAD9A, RAD9B, RAE1, RAET1E-AS1, RAET1K, RAG1,
RALA, RALBP1, RALGAPB, RALY, RAMAC, RANBP1, RANBP10, RANBP2, RANBP3, RANBP3-DT, RANBP6, RANGAP1, RAP1GAP2, RAP2A, RAPGEF2, RAPGEF3, RARA, RARS1, RARS2, RASAL1, RASAL2, RASAL3, RASSF2, RASSF3, RBBP4,
RBBP5, RBBP8, RBFA, RBFOX1, RBISP6, RBL1, RBM12B, RBM12B-DT, RBM14, RBM14-RBM4, RBM15, RBM15B, RBM17, RBM18, RBM19, RBM22, RBM25, RBM26, RBM26-AS1, RBM27, RBM27-POU4F3, RBM28, RBM3, RBM33, RBM34,
RBM39, RBM41, RBM42, RBM45, RBM48, RBM4B, RBM5, RBM6, RBM7, RBM8A, RBMX2, RBMXL3, RBPJ, RBSN, RC3H1, RC3H1-DT, RC3H2, RCAN1, RCBTB1, RCC1, RCC1L, RCE1, RCHY1, RCN1, RCOR3,
RDH10, RDH12, RECQL, RECQL4, RECQL5, RELCH, RELN, REPIN1, REPS1, RER1, RERE, RERG, RESF1, RETREG1, RETREG2, RETSAT, REV3L, REX1BD, REXO1, REXO4, REXO5, RFC1, RFC2, RFC3, RFC4,
RFC5, RFESD, RFFL, RFNG, RFT1, RFTN1, RFWD3, RFX1, RFX2, RFX8, RFXANK, RGL2, RGS12, RGS20, RGS22, RGS3, RGS5, RHBDD1, RHBDD3, RHCE, RHEB, RHOBTB1, RHOBTB3, RHOC, RHOF,
RHOQ, RHOT1, RHOT2, RHOXF1-AS1, RIBC1, RIC1, RIC8A, RIC8B, RICTOR, RIF1, RIMOC1, RIMS1, RIN1, RIN3, RING1, RINT1, RIOK1, RIOK2, RIPOR3, RLF, RMC1, RMDN3, RMI1, RMND1, RMND5B,
RMP24, RMP24P1, RN7SK, RN7SKP114, RN7SKP116, RN7SKP123, RN7SKP168, RN7SKP175, RN7SKP179, RN7SKP192, RN7SKP244, RN7SKP34, RN7SKP37, RN7SKP7, RN7SL174P, RN7SL198P, RN7SL217P, RN7SL282P, RN7SL296P, RN7SL302P, RN7SL304P, RN7SL326P, RN7SL371P, RN7SL408P, RN7SL521P,
RN7SL535P, RN7SL541P, RN7SL633P, RN7SL784P, RN7SL788P, RN7SL832P, RN7SL861P, RN7SL97P, RNA5SP108, RNA5SP122, RNA5SP124, RNA5SP146, RNA5SP158, RNA5SP202, RNA5SP216, RNA5SP218, RNA5SP22, RNA5SP237, RNA5SP30, RNA5SP318, RNA5SP344, RNA5SP44, RNA5SP450, RNA5SP531, RNA5SP68,
RNA5SP90, RNASE1, RNASE12, RNASEH1, RNASEH1-DT, RNASEH2A, RNASEH2B, RNASEH2C, RNASEK, RNASEK-C17orf49, RNASEL, RNF11, RNF114, RNF115, RNF121, RNF123, RNF126, RNF130, RNF135, RNF138, RNF139, RNF139-DT, RNF141, RNF145, RNF146,
RNF166, RNF167, RNF168, RNF175, RNF181, RNF185, RNF187, RNF212B, RNF213, RNF213-AS1, RNF216, RNF216P1, RNF220, RNF227, RNF26, RNF4, RNF40, RNF5, RNF6, RNF7, RNF8, RNFT2, RNGTT, RNH1, RNMT,
RNPC3, RNPC3-DT, RNPEP, RNPEPL1, RNPS1, RNU1-2, RNU1-62P, RNU12, RNU2-30P, RNU2-56P, RNU4ATAC, RNU4ATAC12P, RNU4ATAC13P, RNU5A-8P, RNU5B-1, RNU5D-1, RNU5E-1, RNU5E-4P, RNU5F-1, RNU5F-7P, RNU6-1, RNU6-1012P, RNU6-1020P, RNU6-1069P, RNU6-1091P,
RNU6-1136P, RNU6-1137P, RNU6-1145P, RNU6-1152P, RNU6-1196P, RNU6-1219P, RNU6-1238P, RNU6-1245P, RNU6-1276P, RNU6-135P, RNU6-140P, RNU6-187P, RNU6-199P, RNU6-2, RNU6-218P, RNU6-252P, RNU6-271P, RNU6-29P, RNU6-321P, RNU6-323P, RNU6-337P, RNU6-34P, RNU6-370P, RNU6-406P, RNU6-416P,
RNU6-436P, RNU6-444P, RNU6-47P, RNU6-535P, RNU6-556P, RNU6-558P, RNU6-613P, RNU6-652P, RNU6-662P, RNU6-667P, RNU6-677P, RNU6-707P, RNU6-743P, RNU6-746P, RNU6-792P, RNU6-796P, RNU6-8, RNU6-859P, RNU6-887P, RNU6-889P, RNU6-918P, RNU6-923P, RNU6-92P, RNU6-950P, RNU6-951P,
RNU6-972P, RNU6-992P, RNU6-999P, RNU6ATAC, RNU7-149P, RNU7-27P, RNU7-48P, RNVU1-14, RNVU1-15, RNVU1-2, RNVU1-27, RNVU1-31, RNVU1-7, RNY1, RNY1P15, RO60, ROM1, ROMO1, ROPN1, ROPN1L, ROR2, RORA-AS1, RP1, RPA2, RPA3,
RPAIN, RPAP1, RPAP3, RPE, RPEP5, RPF2, RPGR, RPIA, RPL10, RPL10A, RPL10P7, RPL11, RPL12, RPL12P8, RPL13, RPL13A, RPL13AP21, RPL14, RPL17, RPL17P26, RPL17P44, RPL18, RPL18P10, RPL19P14, RPL21,
RPL21P59, RPL21P68, RPL21P96, RPL22, RPL22L1, RPL22P19, RPL23, RPL23A, RPL23AP56, RPL23AP79, RPL23AP82, RPL24, RPL26, RPL26L1, RPL26L1-AS1, RPL26P4, RPL27, RPL27A, RPL29, RPL3, RPL30, RPL31, RPL31P22, RPL32, RPL32P3,
RPL34, RPL34-DT, RPL35, RPL35A, RPL36, RPL36A, RPL36A-HNRNPH2, RPL36P10, RPL36P7, RPL37, RPL37P10, RPL38, RPL39L, RPL4, RPL5, RPL5P24, RPL5P26, RPL6, RPL7, RPL7A, RPL7AP37, RPL7AP47, RPL7AP82, RPL7AP83, RPL7L1,
RPL8, RPL9, RPLP0, RPLP1P10, RPLP2, RPN1, RPP14, RPP30, RPP38, RPPH1, RPRD1B, RPS10, RPS10-NUDT3, RPS11, RPS12, RPS13, RPS14, RPS15, RPS15A, RPS15AP37, RPS16, RPS17, RPS17P10, RPS18, RPS18P4,
RPS19, RPS19BP1, RPS2, RPS20, RPS20P29, RPS21, RPS21-DT, RPS23, RPS24, RPS25, RPS26, RPS27, RPS27A, RPS28, RPS29, RPS29P10, RPS2P15, RPS3, RPS3A, RPS3P2, RPS4XP5, RPS5, RPS6, RPS6KA1, RPS6KB1,
RPS6KB2, RPS7, RPS8, RPS9, RPSAP28, RPSAP31, RPSAP65, RPTOR, RPUSD2, RPUSD4, RRAGA, RRAGC, RRAGC-DT, RREB1, RRM1, RRM2, RRN3, RRP1, RRP15, RRP1B, RRP36, RRP7A, RRP7BP, RRP8, RRS1,
RRS1-DT, RSF1, RSL1D1, RSL24D1, RSPO2, RSPRY1, RSRC1, RSRC2, RTCB, RTEL1, RTEL1-TNFRSF6B, RTF1, RTF2, RTL8B, RTN4, RTN4IP1, RTRAF, RTTN, RUBCN, RUBCNL, RUFY1, RUSC2, RUVBL1, RUVBL2, RWDD1,
RXRB, RXYLT1, RYR3, S100A2, S100B, S100PBP, S100Z, SAAL1, SAC3D1, SACK1E, SACK1H, SACM1L, SAFB, SAFB2, SAMD13, SAMD4B, SAMD8, SAMM50, SAP18, SAP30BP, SAR1A, SAR1B, SARNP, SART1, SART3,
SASS6, SATB2, SAXO1, SAXO2, SAXO5, SBDS, SBDSP1, SBNO1, SCAF1, SCAF11, SCAMP2, SCAMP4, SCAMP5, SCAND1, SCARB1, SCARNA1, SCARNA13, SCARNA16, SCARNA18B, SCARNA2, SCARNA20, SCARNA21B, SCFD1, SCFD2, SCGB2B2,
SCIN, SCLY, SCMH1, SCN2A, SCN8A, SCNN1B, SCO1, SCOC, SCP2, SCPEP1, SCRIB, SCRN2, SCRT2, SCUBE1-AS1, SCYL3, SDAD1, SDC3, SDCBP2-AS1, SDCCAG8, SDE2, SDF2, SDHAF3, SDHAP2, SDHB, SDHC,
SDHD, SDK1, SDR39U1, SDR42E1, SDS, SEC11A, SEC11C, SEC13, SEC14L1, SEC14L2, SEC22A, SEC22B, SEC23A, SEC23IP, SEC24C, SEC31A, SEC61A1, SEC61B, SEC61G, SEC61G-DT, SEC62, SEC63, SECISBP2, SECISBP2L, SEL1L,
SEL1L3, SELE, SELENOF, SELENOH, SELENOI, SELENOK, SELENOM, SELENOP, SELENOS, SELL, SEM1, SEMA4C, SENP1, SENP2, SENP3, SENP5, SENP6, SENP7, SENP8, SEPSECS, SEPTIN1, SEPTIN11, SEPTIN7, SEPTIN7-DT, SEPTIN7P11,
SEPTIN7P13, SEPTIN7P2, SEPTIN7P9, SEPTIN9, SERINC4, SERP1, SERPING1, SERPINI1, SERTAD3, SERTAD3-AS1, SESN1, SETD1A, SETD3, SETD5, SETD6, SETDB1, SETDB2, SF1, SF3A1, SF3A3, SF3B1, SF3B2, SF3B3, SF3B4, SF3B5,
SF3B6, SFI1, SFN, SFSWAP, SFT2D1, SFT2D3, SFXN5, SGF29, SGK1, SGK2, SGMS1, SGO1, SGO2, SGTA, SGTB, SH2B1, SH2D2A, SH2D6, SH3BGR, SH3BP1, SH3BP4, SH3BP5, SH3BP5L, SH3GL1, SH3GLB1,
SH3KBP1, SH3TC1, SH3TC2-DT, SH3YL1, SHARPIN, SHC1, SHCBP1, SHKBP1, SHLD2P1, SHLD3, SHOC2, SHPK, SHPRH, SIAE, SIAH1, SIGLEC12, SIGLEC9, SIGLECL1, SIKE1, SIL1, SIN3B, SIPA1L1, SIRAL1, SIRT1, SIRT2,
SIRT3, SIRT4, SIRT6, SIVA1, SKA1, SKA3, SKAP2, SKIC2, SKIC3, SKIC8, SKIDA1, SKP1, SKP2, SLBP, SLC10A3, SLC12A2, SLC12A2-DT, SLC12A6, SLC12A8, SLC12A9, SLC13A4, SLC15A4, SLC16A10, SLC16A6, SLC19A1,
SLC20A2, SLC22A15, SLC22A23, SLC22A7, SLC24A1, SLC24A3-AS1, SLC25A11, SLC25A12, SLC25A16, SLC25A24, SLC25A26, SLC25A27, SLC25A28, SLC25A3, SLC25A32, SLC25A33, SLC25A36, SLC25A38, SLC25A4, SLC25A44, SLC25A46, SLC25A51, SLC25A53, SLC26A1, SLC26A4,
SLC26A7, SLC27A1, SLC27A5, SLC28A2-AS1, SLC2A11, SLC2A2, SLC2A8, SLC30A5, SLC30A6, SLC30A6-DT, SLC30A8, SLC30A9, SLC31A1, SLC33A1, SLC33A2, SLC34A3, SLC35A1, SLC35A2, SLC35A3, SLC35A4, SLC35A5, SLC35B1, SLC35B2, SLC35B4, SLC35E1,
SLC35F4, SLC35F5, SLC35G2, SLC35H1, SLC36A1, SLC36A2, SLC36A4, SLC37A4, SLC38A10, SLC38A12, SLC38A2, SLC38A2-AS1, SLC38A4-AS1, SLC38A6, SLC38A7, SLC38A9, SLC39A1, SLC39A13, SLC39A3, SLC39A7, SLC39A8, SLC39A9, SLC3A2, SLC40A1, SLC41A1,
SLC41A2, SLC41A3, SLC41A3-AS1, SLC43A1, SLC44A1, SLC45A4, SLC48A1, SLC4A1AP, SLC4A4, SLC4A7, SLC50A1, SLC52A2, SLC5A12, SLC5A6, SLC60A2, SLC60A2-DT, SLC61A1, SLC66A1, SLC67A1, SLC6A12, SLC6A15, SLC6A6, SLC71A2, SLC71A3P, SLC75A1,
SLC7A11, SLC7A6OS, SLC7A7, SLC7A8, SLC8A2, SLC8B1, SLC9A6, SLC9B1, SLC9C2, SLCO1B3, SLCO1B3-SLCO1B7, SLCO2B1, SLCO6A1, SLF1, SLFN12, SLFN12L, SLIRP, SLMAP, SLTM, SLU7, SLX4IP, SLX9, SMAD2, SMAD5, SMAD5-AS1,
SMARCA2, SMARCAD1, SMARCAD1-DT, SMARCAL1, SMARCC1, SMARCD1, SMARCD2, SMARCD3, SMARCE1, SMARCE1P5, SMC1A, SMC2, SMC3, SMC4, SMC5, SMC6, SMCO4, SMCR8, SMG1, SMG5, SMG7, SMG7-AS1, SMG8, SMIM12, SMIM19,
SMIM20, SMIM26, SMIM3, SMIM7, SMNDC1, SMNP, SMOC1, SMOX, SMPD4, SMTN, SMU1, SMUG1, SMURF2, SMYD1, SMYD3, SMYD5, SNAI3-AS1, SNAP23, SNAP29, SNAP47, SNAPC2, SNAPC3, SNAPC4, SNAPC5, SNCG,
SNF8, SNHG1, SNHG10, SNHG11, SNHG16, SNHG17, SNHG20, SNHG21, SNHG25, SNHG26, SNHG29, SNHG3, SNHG32, SNHG5, SNHG7, SNIP1, SNORA11G, SNORA13, SNORA16B, SNORA21, SNORA26, SNORA33, SNORA50C, SNORA51, SNORA58B,
SNORA63B, SNORA70B, SNORA78, SNORA80B, SNORD100, SNORD101, SNORD104, SNORD105, SNORD110, SNORD113-4, SNORD12, SNORD12B, SNORD12C, SNORD13, SNORD14E, SNORD15A, SNORD19B, SNORD19C, SNORD2, SNORD25, SNORD26, SNORD27, SNORD32A, SNORD42B, SNORD43,
SNORD45C, SNORD46, SNORD48, SNORD4B, SNORD50B, SNORD54, SNORD55, SNORD84, SNORD93, SNORD95, SNRNP200, SNRNP27, SNRNP35, SNRNP70, SNRPA, SNRPA1, SNRPA1-DT, SNRPB, SNRPB2, SNRPC, SNRPD1, SNRPD2, SNRPD3, SNRPE, SNRPF,
SNRPF-DT, SNRPG, SNTG2, SNU13, SNUPN, SNX1, SNX11, SNX12, SNX16, SNX17, SNX19, SNX2, SNX24, SNX29, SNX29P2, SNX31, SNX5, SNX8, SOCS4, SOD2, SON, SORBS1, SORBS2, SORD2P, SORT1,
SOS1, SOX13, SOX2-OT, SOX6, SP1, SP110, SP2, SP8, SPA17, SPACA9, SPAG16, SPAG5, SPAG9, SPART, SPART-AS1, SPATA2, SPATA24, SPATA33, SPATA7, SPATA9, SPATC1, SPC24, SPC25, SPCS1, SPCS2,
SPDL1, SPDYA, SPG11, SPHK1, SPHK2, SPICP3, SPICP4, SPIN1, SPIN2B, SPINK5, SPIRE2, SPNS1, SPOPL, SPOUT1, SPP1, SPPL2A, SPPL2B, SPRED2, SPRING1, SPRTN, SPRYD4, SPRYD7, SPSB3, SPTA1, SPTAN1,
SPTBN2, SPTBN4, SPTLC1, SPTY2D1, SQSTM1, SRBD1, SRCAP-AS1, SRD5A1, SRD5A3, SRD5A3-AS1, SREBF1, SREBF2, SREK1, SREK1IP1, SRFBP1, SRGAP2, SRGAP2-AS1, SRGAP3, SRGN, SRI, SRP14, SRP14-DT, SRP19, SRP54, SRP68,
SRP72, SRP9, SRPK1, SRPK2, SRPRA, SRRD, SRRM1, SRRM2, SRRM2-AS1, SRRM3, SRRM5, SRRT, SRSF1, SRSF10, SRSF11, SRSF2, SRSF3, SRSF4, SRSF9, SRXN1, SS18L1, SS18L2, SSBP1, SSBP2, SSNA1,
SSR1, SSR1P2, SSR2, SSR3, SSR4, SSRP1, SSU72, SSU72-AS1, SSX1, SSX5, SSX9P, ST13, ST3GAL2, ST3GAL5, ST6GAL1, ST7-OT4, ST7L, ST8SIA6-AS1, STAG2, STAM, STAM-DT, STAM2, STAP2, STARD10, STARD3,
STARD3NL, STARD7, STARD9, STAT1, STAT3, STAT4-AS1, STAT6, STAU2, STEEP1, STIL, STIM1, STIP1, STK16, STK3, STK31, STK35, STK38L, STK40, STKLD1, STMN3, STMP1, STOML1, STOML2, STON2, STPG1,
STRA6, STRADA, STRADB, STRAP, STRBP, STRIP1, STRN4, STX10, STX16, STX16-NPEPL1, STX17, STX18, STX18-AS1, STX1A, STX2, STX4, STX6, STX7, STX8, STXBP1, STXBP4, STXBP5-AS1, STYK1, STYXL1, SUCLA2,
SUCLG1, SUCLG2, SUDS3, SUGCT, SUGP1, SUGP2, SUGT1, SUGT1-DT, SUGT1P4-STRA6LP, SUGT1P4-STRA6LP-CCDC180, SULT1A1, SULT1A2, SULT2B1, SUMO1, SUPT16H, SUPT4H1, SUPT5H, SUPT6H, SUPT7L, SUPV3L1, SURF1, SURF2, SURF4, SUSD1, SV2C,
SVIP, SYAP1, SYF2, SYMPK, SYNCRIP, SYNCRIPP1, SYNE1, SYNGR2, SYNPO, SYT12, SYT17, SYT7, SYTL2, SZRD1, SZT2, TAAR4P, TAAR9, TAB2-AS1, TAB3, TACC1, TACC2, TACC3, TACO1, TACR2, TADA3,
TAF11, TAF12, TAF13, TAF15, TAF1A, TAF1A-AS1, TAF1C, TAF2, TAF3, TAF5, TAF6, TAF6L, TAF8, TAF9, TAFA2, TALDO1, TAMALIN, TAMM41, TANC1, TANGO2, TANGO6, TANK, TAOK1, TAOK3, TARBP2,
TARDBP, TARS1, TARS2, TAS1R1, TAS2R2, TASOR2, TAT, TATDN1, TATDN3, TAX1BP3, TBC1D10B, TBC1D13, TBC1D14, TBC1D15, TBC1D17, TBC1D19, TBC1D2, TBC1D20, TBC1D22A, TBC1D22B, TBC1D23, TBC1D2B, TBC1D4, TBC1D5, TBCB,
TBCC, TBCCD1, TBCD, TBCK, TBK1, TBL1XR1, TBL3, TBP, TBPL1, TBX3, TBXAS1, TCAIM, TCEA1, TCEANC, TCEANC2, TCERG1, TCF12, TCF4, TCF4-AS1, TCF7, TCF7L2, TCHP, TCN2, TCP1, TCTN1,
TCTN2, TCTN3, TDG, TDH, TDP1, TDP2, TDRD3, TDRD9, TEAD1, TEC, TECPR1, TECR, TEDC1, TEDC2, TEFM, TEKT5, Telomerase-vert, TENM3, TENM4, TENT2, TENT5C, TENT5C-DT, TEPSIN, TERC, TERF1,
TEX10, TEX11, TEX12, TEX15, TEX19, TEX2, TEX50, TFAM, TFAP4, TFB2M, TFCP2, TFE3, TFEB, TFG, TFIP11, TFIP11-DT, TFPT, TFRC, TGFB2, TGFBR3, TGIF1, TGOLN2, TGS1, THADA, THAP1,
THAP10, THAP12, THAP2, THAP4, THAP6, THAP7, THAP7-AS1, THAP8, THBS2, THBS3, THBS4, THEM4, THEM6, THG1L, THOC1, THOC2, THOC3, THOC5, THRAP3, THTPA, THUMPD1, THUMPD3, THUMPD3-AS1, TIAL1, TIALD,
TIAM2, TICRR, TIGAR, TIGD4, TIGD5, TIGD6, TIGD7, TIMM10, TIMM10B, TIMM17A, TIMM21, TIMM22, TIMM23, TIMM23B, TIMM29, TIMM44, TIMM50, TIMM8B, TIMM9, TIMMDC1, TINAGL1, TINF2, TIPIN, TJAP1, TJP2,
TK1, TK2, TKFC, TKT, TLCD1, TLCD4-RWDD3, TLE4, TLK2, TLN1, TLN2, TLR1, TLR6, TLX2, TM2D1, TM2D2, TM2D3, TM4SF19, TM6SF1, TM9SF4, TMA16, TMA7, TMBIM4, TMBIM6, TMC1, TMCC2,
TMCO1, TMCO5A, TMED1, TMED10, TMED2, TMED4, TMED5, TMED7, TMED7-TICAM2, TMEFF2, TMEM100, TMEM101, TMEM102, TMEM106A, TMEM107, TMEM11, TMEM11-DT, TMEM115, TMEM116, TMEM126A, TMEM126B, TMEM127, TMEM128, TMEM129, TMEM131L,
TMEM132A, TMEM134, TMEM135, TMEM138, TMEM140, TMEM147, TMEM147-AS1, TMEM14B, TMEM14B-DT, TMEM14C, TMEM150B, TMEM160, TMEM161B, TMEM161B-DT, TMEM164, TMEM167B, TMEM167B-DT, TMEM168, TMEM175, TMEM18, TMEM183A, TMEM184C, TMEM203, TMEM205, TMEM208,
TMEM209, TMEM212, TMEM217, TMEM222, TMEM223, TMEM230, TMEM231, TMEM232, TMEM234, TMEM237, TMEM242, TMEM243, TMEM245, TMEM248, TMEM250, TMEM256, TMEM258, TMEM259, TMEM260, TMEM267, TMEM30A-DT, TMEM33, TMEM37, TMEM38A, TMEM39A,
TMEM40, TMEM41A, TMEM44, TMEM45B, TMEM50B, TMEM59, TMEM68, TMEM69, TMEM70, TMEM79, TMEM87A, TMEM97, TMEM9B, TMIGD3, TMOD3, TMPOP2, TMPRSS11GP, TMSB4X, TMT1A, TMUB2, TMX2, TMX2-CTNND1, TNFAIP1, TNFAIP3, TNFRSF10B-AS1,
TNFRSF17, TNFRSF21, TNFRSF8, TNFSF10, TNFSF9, TNIK, TNIP2, TNKS, TNPO1, TNPO2, TNPO3, TNRC18, TNRC6B, TNS1, TOM1, TOM1L1, TOM1L2, TOMM22, TOMM22P6, TOMM40, TOMM40L, TOMM5, TOMM6, TOMM7, TONSL,
TOP1MT, TOP3A, TOP3B, TOPORS, TOR1AIP1, TOX4, TPD52, TPD52L1, TPD52L2, TPGS1, TPH2, TPI1P2, TPM1, TPM3, TPM4, TPP1, TPR, TPRA1, TPRKB, TPRXL, TPSG1, TPT1, TPX2, TRAF3IP2-AS1, TRAF4,
TRAF6, TRAFD1, TRAIP, TRAJ5, TRAK1, TRAK2, TRAP1, TRAPPC1, TRAPPC10, TRAPPC13, TRAPPC2, TRAPPC2B, TRAPPC2L, TRAPPC3, TRAPPC4, TRAPPC6B, TRAPPC8, TRAPPC9, TRAV40, TRBC2, TRBV14, TRBV26OR9-2, TRBV27, TRBV29-1, TRBV29OR9-2,
TRCR1, TRDMT1, TREML2, TREML4, TREX1, TREX2, TRGV7, TRHR, TRIAP1, TRIM11, TRIM16, TRIM16L, TRIM22, TRIM23, TRIM27, TRIM3, TRIM35, TRIM38, TRIM4, TRIM41, TRIM46, TRIM47, TRIM52, TRIM67, TRIM69,
TRIP11, TRIP12, TRIP4, TRIP6, TRIR, TRMO, TRMT1, TRMT10A, TRMT10B, TRMT10C, TRMT112, TRMT112P8, TRMT13, TRMT2A, TRMT2B, TRMT44, TRMT5, TRMT6, TRMT61B, TRMU, TRNAU1AP, TRO, TROAP, TRPC6, TRPM7,
TRPV2, TRUB1, TRUB2, TSC1, TSC2, TSC22D1, TSC22D3, TSEN15, TSFM, TSG101, TSGA10, TSLIG1, TSLIG2, TSLIG3B, TSN, TSNAX, TSNAX-DISC1, TSNAX-DT, TSNAXIP1, TSPAN10, TSPAN4, TSPAN7, TSPYL4, TSR1, TSR2,
TSR3, TSSC2, TSSC4, TSSK4, TSSK6, TSTD2, TTBK2, TTC1, TTC13, TTC14, TTC14-DT, TTC17, TTC19, TTC21B, TTC22, TTC23, TTC29, TTC3, TTC31, TTC32, TTC33, TTC39A, TTC4, TTC41P, TTC5,
TTC7A, TTC9C, TTF1, TTI1, TTI2, TTLL1, TTLL12, TTLL4, TTLL5, TTR, TTYH1, TUBA1B, TUBA1C, TUBA4A, TUBA4B, TUBAP10, TUBB, TUBB3, TUBB4B, TUBB7P, TUBD1, TUBGCP2, TUBGCP3, TUBGCP6, TUFM,
TUFMP1, TUFT1, TUSC2, TUSC3, TUT1, TUT4, TUT7, TVP23B, TWF1, TWNK, TXLNA, TXLNG, TXN, TXN2, TXNDC15, TXNDC17, TXNDC9, TXNIP, TXNL1, TXNL4A, TXNL4B, TXNRD1, TXNRD2, TYK2, TYMS,
TYSND1, TYW1, TYW2, TYW3, TYW5, TZMP1, U2SURP, U2SURP-AS1, U3, UACA, UBA2, UBA5, UBA52, UBAC1, UBAP2, UBAP2L, UBASH3A, UBASH3B, UBB, UBC, UBE2A, UBE2B, UBE2D3, UBE2D4, UBE2E1,
UBE2E2, UBE2E2-DT, UBE2E3, UBE2F, UBE2F-SCLY, UBE2G2, UBE2I, UBE2J2, UBE2L3, UBE2Q1, UBE2Q2P12, UBE2S, UBE2V1, UBE2V2, UBE2W, UBE2Z, UBE3B, UBE3D, UBE4A, UBE4B, UBFD1, UBIAD1, UBL5, UBL5P4, UBLCP1,
UBN1, UBN2, UBOX5, UBP1, UBQLN1, UBQLN1-AS1, UBQLN4, UBR1, UBR2, UBR3, UBR4, UBR7, UBXN1, UBXN11, UBXN2A, UBXN4, UBXN6, UBXN8, UCHL3, UCHL5, UCKL1, UEVLD, UFC1, UFD1, UFD1-AS1,
UFL1, UFM1, UGDH, UGDH-AS1, UGGT1, UGT8, UHMK1, UHRF2, UIMC1, ULK1, UMAD1, UMPS, UNC13B, UNC45A, UNC50, UNC5B, UNC80, UNK, UNKL, UPF2, UPF3A, UQCC1, UQCC3, UQCC4, UQCC6,
UQCR10, UQCRB, UQCRB-AS1, UQCRC2, UQCRFS1-DT, UQCRH, UQCRQ, URB2, URM1, UROD, UROS, USE1, USF1, USP1, USP10, USP11, USP14, USP15, USP19, USP20, USP24, USP27X, USP27X-DT, USP3, USP30,
USP32P1, USP34, USP36, USP39, USP40, USP42, USP44, USP47, USP48, USP49, USP5, USP54, USP7-AS1, USP8, USP9X, USPL1, UTP11, UTP14A, UTP15, UTP18, UTP20, UTP23, UTP25, UTP3, UTP4,
UTRN, UVSSA, UXT, VAC14, VAMP1, VAMP3, VAMP4, VAMP7, VAMP8, VANGL1, VARS2, Vault-3, VBP1, VCF2, VCP, VCPIP1, VCPKMT, VDAC2, VDAC3, VDR, VEGFA, VEZT, VILL, VIM, VIM-AS1,
VIPAS39, VIRMA, VIRMA-DT, VKORC1, VMA12, VMA22, VMAC, VMP1, VN1R110P, VN1R32P, VPS11, VPS13B, VPS13B-DT, VPS13D, VPS16, VPS18, VPS25, VPS26A, VPS28, VPS29, VPS33A, VPS33B, VPS33B-DT, VPS35, VPS35L,
VPS37A, VPS39, VPS41, VPS45, VPS4B, VPS50, VPS51, VPS52, VPS53, VPS54, VPS72, VPS8, VPS9D1, VRK1, VRK2, VRK3, VRTN, VSIG1, VSTM5, VTA1, VTI1A, VTI1B, VTRNA1-1, VTRNA1-2, VTRNA1-3,
VTRNA2-1, VWA7, VWA8, VWA8-AS1, VWDE, WAPL, WAPL-DT, WARS1, WARS2, WARS2-AS1, WASF1, WASHC2A, WASHC2C, WASHC2FP, WASHC3, WASHC4, WASHC5, WBP1, WBP11, WBP2, WBP2NL, WDHD1, WDPCP, WDR1, WDR11,
WDR11-DT, WDR13, WDR18, WDR19, WDR24, WDR25, WDR27, WDR3, WDR31, WDR33, WDR36, WDR37, WDR4, WDR41, WDR43, WDR44, WDR46, WDR48, WDR5, WDR53, WDR59, WDR6, WDR62, WDR7, WDR70,
WDR73, WDR74, WDR75, WDR77, WDR81, WDR82, WDR83, WDR83OS, WDR89, WEE2-AS1, WFDC3, WHR1, WIPF1, WIZ, WNK1, WNT7B, WRAP53, WRN, WTAP, WWOX, WWP1-AS1, WWP2, WWTR1, XAB2, XBP1,
XNDC1N, XPC, XPNPEP1, XPNPEP3, XPO4, XPO5, XPOTP1, XRCC1, XRCC2, XRCC3, XRCC6, XRN1, XRN2, XRRA1, XTBD1, XXYLT1, YAE1, YAE1-DT, YAP1, YARS1, YARS2, YBEY, YES1, YIF1A, YIPF1,
YIPF2, YIPF4, YIPF5, YIPF6, YIPF7, YJU2, YJU2B, YKT6, YLPM1, YME1L1, YOD1, YPEL2, YPEL5, YRDC, YTHDC1, YTHDC2, YTHDF2, YWHAG, YWHAZ, YY1, YY1AP1, Y_RNA, Z82244.2, Z93241.1, Z97652.1,
Z98749.1, Z98752.4, Z98884.1, Z99774.1, Z99943.1, ZBED11, ZBED5, ZBED5-AS1, ZBED8L, ZBTB11, ZBTB14, ZBTB17, ZBTB20, ZBTB22, ZBTB26, ZBTB3, ZBTB35, ZBTB37, ZBTB38, ZBTB40, ZBTB43, ZBTB45, ZBTB48, ZBTB49, ZBTB5,
ZBTB6, ZBTB9, ZC2HC1C, ZC3H10, ZC3H13, ZC3H15, ZC3H18, ZC3H3, ZC3H6, ZC3HC1, ZCCHC10, ZCCHC14, ZCCHC4, ZCCHC7, ZCCHC8, ZCCHC9, ZCRB1, ZDHHC13, ZDHHC16, ZDHHC17, ZDHHC2, ZDHHC3, ZDHHC4, ZDHHC5, ZDHHC6,
ZDHHC7, ZEB2, ZER1, ZFAND2A, ZFAND2A-DT, ZFAND5, ZFAS1, ZFAT, ZFC3H1, ZFHX2, ZFP36L1, ZFP41, ZFP62, ZFP91, ZFPL1, ZFPM2, ZFYVE19, ZFYVE21, ZFYVE26, ZGPAT, ZGRF1, ZHX1, ZHX1-C8orf76, ZHX2, ZKSCAN1,
ZKSCAN2, ZKSCAN2-DT, ZKSCAN3, ZKSCAN4, ZKSCAN5, ZKSCAN8, ZKSCAN8P2, ZMAT2, ZMAT5, ZMIZ1-AS1, ZMPSTE24, ZMYM3, ZMYM6, ZMYND10, ZMYND8, ZNF10, ZNF106, ZNF12, ZNF121, ZNF133, ZNF136, ZNF138, ZNF140, ZNF143, ZNF146,
ZNF148, ZNF16, ZNF165, ZNF17, ZNF175, ZNF180, ZNF181, ZNF185, ZNF19, ZNF195, ZNF2, ZNF200, ZNF202, ZNF204P, ZNF205, ZNF212, ZNF213, ZNF213-AS1, ZNF214, ZNF219, ZNF221, ZNF222, ZNF223, ZNF225, ZNF225-AS1,
ZNF226, ZNF227, ZNF23, ZNF230, ZNF230-DT, ZNF234, ZNF235, ZNF24, ZNF251, ZNF252P, ZNF26, ZNF260, ZNF263, ZNF266, ZNF268, ZNF271P, ZNF276, ZNF277-AS1, ZNF282, ZNF283, ZNF292, ZNF3, ZNF300, ZNF302, ZNF304,
ZNF317, ZNF331, ZNF333, ZNF335, ZNF337, ZNF337-AS1, ZNF341-AS1, ZNF346, ZNF35, ZNF350, ZNF37BP, ZNF383, ZNF391, ZNF394, ZNF397, ZNF398, ZNF407, ZNF407-AS1, ZNF408, ZNF410, ZNF414, ZNF416, ZNF417, ZNF425, ZNF426,
ZNF426-DT, ZNF432, ZNF436, ZNF436-AS1, ZNF444, ZNF446, ZNF451, ZNF460, ZNF460-AS1, ZNF473, ZNF48, ZNF484, ZNF490, ZNF500, ZNF501, ZNF502, ZNF507, ZNF511, ZNF511-PRAP1, ZNF513, ZNF514, ZNF519, ZNF524, ZNF526, ZNF534,
ZNF544, ZNF547, ZNF548, ZNF551, ZNF554, ZNF557, ZNF558, ZNF559, ZNF559-ZNF177, ZNF561, ZNF561-AS1, ZNF562, ZNF564, ZNF565, ZNF566, ZNF566-AS1, ZNF568, ZNF572, ZNF575, ZNF576, ZNF579, ZNF580, ZNF581, ZNF584, ZNF585B,
ZNF592, ZNF596, ZNF598, ZNF608, ZNF613, ZNF614, ZNF616, ZNF622, ZNF623, ZNF628, ZNF629, ZNF646, ZNF653, ZNF655, ZNF668, ZNF669, ZNF674, ZNF674-AS1, ZNF675, ZNF680, ZNF687, ZNF688, ZNF696, ZNF699, ZNF7,
ZNF700, ZNF705A, ZNF706, ZNF711, ZNF718, ZNF721, ZNF749, ZNF75A, ZNF767P, ZNF770, ZNF771, ZNF775, ZNF776, ZNF778, ZNF778-DT, ZNF782, ZNF785, ZNF787, ZNF789, ZNF79, ZNF791, ZNF8, ZNF8-DT, ZNF8-ERVK3-1, ZNF805,
ZNF829, ZNF830, ZNF839, ZNF84, ZNF841, ZNF862, ZNF892, ZNFX1, ZNG1B, ZNHIT1, ZNHIT2, ZNHIT3, ZNHIT6, ZNRD2, ZNRF3-AS1, ZPR1, ZRANB2, ZRANB2-DT, ZSCAN12, ZSCAN16, ZSCAN16-AS1, ZSCAN2, ZSCAN20, ZSCAN21, ZSCAN25,
ZSCAN30, ZSCAN31, ZSCAN5A, ZSCAN5A-AS1, ZSCAN9, ZSWIM1, ZSWIM4, ZSWIM5, ZSWIM7, ZSWIM8, ZSWIM9, ZWILCH, ZWINT, ZYG11A, ZZEF1, ZZZ3
